GO term: 4-methylthiopropyl glucosinolate S-oxygenase activity
Species: Arabidopsis thaliana
Database: Gene Ontology annotations
Description: Catalysis of the reaction: 4-methylthiopropyl-glucosinolate = 4-methylsulfinylpropyl-glucosinolate.
Identifier: GO:0080103
Parent terms: is a oxidoreductase activity, acting on paired donors, with incorporation or reduction of molecular oxygen
Aspect: molecular function
Evidence codes: IDA direct assay; IMP mutant phenotype

Genes annotated directly (4):
- FMO GS-OX4 (flavin-monooxygenase glucosinolate S-oxygenase 4): enables, IDA PMID:18799661
- FMO GS-OX2 (flavin-monooxygenase glucosinolate S-oxygenase 2): enables, IDA PMID:18799661; IMP PMID:18799661
- FMO GS-OX1 (flavin-monooxygenase glucosinolate S-oxygenase 1): enables, IDA PMID:17461789; IMP PMID:17461789
- FMO GS-OX3 (flavin-monooxygenase glucosinolate S-oxygenase 3): enables, IDA PMID:18799661; IMP PMID:18799661
